positive regulation of CD4-positive, alpha-beta T cell differentiation (GO:0043372)
Mus musculus, miEAA, GO Annotations indirect mature

microRNAs (10):
- mmu-miR-155-3p
- mmu-miR-210-3p
- mmu-miR-669f-3p
- mmu-miR-329-3p
- mmu-miR-155-5p
- mmu-miR-467f
- mmu-miR-362-3p
- mmu-miR-466q
- mmu-miR-466f-3p
- mmu-miR-466i-3p
